Organism: Danio rerio
Source: Gene Ontology annotations
Aspect: biological process
Evidence codes: IBA biological aspect of ancestor; IEA electronic annotation

Genes annotated directly (1):
- rsad1 (radical S-adenosyl methionine domain containing 1): involved in, IEA; IBA

Genes annotated directly: involved in, IEA (4):
- hmbsa (hydroxymethylbilane synthase a)
- hmbsb (hydroxymethylbilane synthase, b)
- ppox (protoporphyrinogen oxidase)
- urod (uroporphyrinogen decarboxylase)

Further genes annotated to more specific terms (11):
- isca1 (iron-sulfur cluster assembly 1)
- cox10 (cytochrome c oxidase assembly factor heme A:farnesyltransferase COX10)
- atp5if1b (ATP synthase inhibitory factor subunit 1b)
- slc22a5 (solute carrier family 22 member 5)
- flvcr1 (FLVCR choline and heme transporter 1)
- atp5if1a (ATP synthase inhibitory factor subunit 1a)
- tmem14ca (transmembrane protein 14Ca)
- iba57 (iron-sulfur cluster assembly factor IBA57)
- alas2 (5'-aminolevulinate synthase 2)
- cox15 (cytochrome c oxidase assembly factor COX15)
- slc25a39 (solute carrier family 25 member 39)

GO term: porphyrin-containing compound biosynthetic process
The chemical reactions and pathways resulting in the formation of any member of a large group of derivatives or analogs of porphyrin. Porphyrin consists of a ring of four pyrrole nuclei linked each to the next at their alpha positions through a methine group.
Identifier: GO:0006779
Parent terms: is a porphyrin-containing compound metabolic process; is a tetrapyrrole biosynthetic process
Child terms with annotated genes: heme biosynthetic process (15)
